# Cp(WBbt:0006117)

Organism: Caenorhabditis elegans
Source: WormEnrichr library Anatomic Associations WormBase 2018
Set type: genes associated with an anatomical structure

Genes (10):
nhr-2, sdz-36, plp-1, inx-3, sun-1, mrg-1, sdz-33, scc-1, sdz-4, mes-3
